Collagen Diseases
Homo sapiens, DisGeNET, all sources

UMLS: C0009326
Class: Disease or Syndrome

Score below 0.1, mostly text-mined (63):
TNF, COL2A1, HLA-B, COL1A1, CRP, COL1A2, HLA-C, HLA-DRB1, IL6, ERAP1, ACR, APOH, CXCR5, C2, DDR1, TNFRSF8, CMKLR1, CR2, DES, ELANE, EMP1, ETS1, F2RL1, FCGR3A, GRK6,
GRN, HMGB1, IL1A, IL1B, IL6R, IL17A, LRP5, MAS1, MGP, NT5E, PSMB9, SAA1, CCL5, SELE, SOX9, TRIM21, TRBV20OR9-2, TG, TNFAIP3, TNP1, TPO, TRAF1, TTN, VDR, VEGFA,
VIL1, WNT5A, CDR3, PDLIM7, ADIPOQ, ADAMTS2, IRAK3, PTPN22, ICOS, IL22, FAM167A, IL17F, NLRP3
